PARP1
Homo sapiens, Harmonizome dataset Hub Proteins Protein-Protein Interactions

poly (ADP-ribose) polymerase 1. This gene encodes a chromatin-associated enzyme, poly(ADP-ribosyl)transferase, which modifies various nuclear proteins by poly(ADP-ribosyl)ation. The modification is dependent on DNA and is involved in the regulation of various important cellular processes such as differentiation, proliferation, and tumor transformation and also in the regulation of the molecular events involved in the recovery of cell from DNA damage. In addition, this enzyme may be the site of mutation in Fanconi anemia, and may participate in the pathophysiology of type I diabetes. [provided by RefSeq, Jul 2008] (NCBI Entrez Gene Database, 142)

Link: http://www.ncbi.nlm.nih.gov/gene/142
Set type: hub protein
Association: protein-hub protein associations from aggregated protein-protein interaction data
Measurement: association by data aggregation

Genes (136):
AIRE, APLF, APTX, AR, BANF1, BCL2, BMAL1, BUB1B, BUB3, CARM1, CASP1, CASP3, CASP7, CDK8, CDKN1A, CEBPA, CENPA, CENPB, CHD1L, CLOCK, CREBBP, CTNNB1, CTSG, DDX39A, E2F1,
EIF2S1, EIF4A2, EP300, ERCC6, ESR1, FOXO1, GTF2F1, GZMB, GZMM, H1-1, H1-2, H2AX, H3-3A, HDAC1, HDAC2, HDAC3, HIF1A, HMGA1, HNRNPK, HSPA2, IKBKB, IKBKE, IKBKG, IMMT, LIG3,
LZTR1, MACROH2A1, MAPK1, MAPK13, MED1, MED14, MED17, MED23, MED24, MED6, MED7, MEPCE, MYB, MYBL2, NCAPD2, NCAPG, NCOA6, NDRG1, NEDD8, NFAT5, NFATC1, NFKB1, NFKB2, NIPSNAP2, NPM1,
NRF1, NUCLEOLIN, PARP1, PARP2, PARP3, PCNA, PDPK1, PIAS4, POLA1, POLA2, POLDIP3, POU2F1, POU5F1, PRKAA1, PRKAB1, PRKACB, PRKDC, PRMT1, PTBP1, PTK2, RARA, RBM14, RBM39, RELA, RPS3A,
RRP1B, RXRA, SENP1, SENP3, SMARCA1, SP1, SREK1, SUPT16H, SWAP70, TAF13, TAL1, TARDBP, TBL3, TCEA2, TCF4, TCF7L2, TERF2IP, THRA, THRAP3, TOP1, TOP2A, TOP2B, TOPORS, TP53, TRAF1,
TRAF2, TRAF6, TRIM28, TRIM29, USP36, WRN, XRCC1, XRCC5, XRCC6, ZBTB9, ZNF423
